morphogen activity
Drosophila melanogaster, Gene Ontology annotations

Acts as a trigger for a pattern specification process when present at a specific concentration within a gradient.

Identifier: GO:0016015
Parent terms: is a receptor ligand activity
Aspect: molecular function
Evidence codes: IDA direct assay; IGI genetic interaction; IMP mutant phenotype

Genes annotated directly (5):
- bnl (branchless): enables, IDA (has input btl; part of fibroblast growth factor receptor signaling pathway; part of branching involved in open tracheal system development) PMID:30328809
- dpp (decapentaplegic): enables, IGI with dally (part of BMP signaling pathway) PMID:12620978; IMP (part of BMP signaling pathway; occurs in extracellular region) PMID:37054707; IDA (part of BMP signaling pathway) PMID:38265865; IMP PMID:8330541; 1 more
- gbb (glass bottom boat): enables, IMP (part of BMP signaling pathway; occurs in extracellular region) PMID:37054707
- hh (hedgehog): enables, IDA (part of smoothened signaling pathway) PMID:20412775; IDA PMID:21844892; IDA PMID:22537496; IDA PMID:28825565; 2 more
- wg (wingless): enables, IDA PMID:22203956; IDA (part of canonical Wnt signaling pathway) PMID:31189665; IMP PMID:31194729; IDA PMID:34580289; 1 more
